KYNURENIC ACID
Homo sapiens, DGIdb

Targets (4):
- CBX1 (chromobox 1): DTC
- EHMT2 (euchromatic histone lysine methyltransferase 2): DTC
- GPR35 (G protein-coupled receptor 35): agonist; GuideToPharmacology
- HSD17B10 (hydroxysteroid 17-beta dehydrogenase 10): DTC
